microRNA set: Ypel2
Species: Mus musculus
Database: miEAA, NPInter mature

microRNAs (30):
mmu-miR-302b-3p, mmu-miR-125b-2-3p, mmu-miR-93-3p, mmu-miR-293-3p, mmu-miR-466f-3p, mmu-miR-20b-3p, mmu-miR-106b-3p, mmu-miR-291a-3p, mmu-miR-125a-3p, mmu-miR-694, mmu-miR-302a-3p, mmu-miR-6383, mmu-miR-470-3p, mmu-miR-294-3p, mmu-miR-423-3p, mmu-miR-290a-3p, mmu-miR-29b-3p, mmu-miR-302d-3p, mmu-miR-351-5p, mmu-miR-295-3p, mmu-miR-183-3p, mmu-miR-670-3p, mmu-miR-29a-3p, mmu-miR-489-3p, mmu-miR-20a-3p,
mmu-miR-106a-5p, mmu-miR-29c-3p, mmu-miR-17-3p, mmu-miR-292a-3p, mmu-miR-540-3p
